Carbon Tetrachloride Poisoning
Rattus norvegicus, Rat Genome Database disease ontology annotations

Poisoning that results from ingestion, injection, inhalation, or skin absorption of CARBON TETRACHLORIDE.

Identifier: DOID:9004786
Synonyms: CCl4 Poisoning
Parent terms: is a Poisoning
Evidence codes: IEP expression pattern; ISO sequence orthology

Genes annotated directly (12):
- Fadd (Fas associated via death domain): treatment, IEP PMID:25687490
- Gfer (growth factor, augmenter of liver regeneration): ISO from CTD PMID:15968720
- Gpx1 (glutathione peroxidase 1): IEP PMID:18306454
- Gpx2 (glutathione peroxidase 2): treatment, IEP PMID:31018559
- Gpx3 (glutathione peroxidase 3): treatment, IEP PMID:18306454; IEP PMID:31018559
- Hmox1 (heme oxygenase 1): IEP PMID:24748974
- Il6 (interleukin 6): treatment, IEP PMID:26081032
- Ltf (lactotransferrin): ISO from CTD PMID:16141546
- Nqo1 (NAD(P)H quinone dehydrogenase 1): treatment, IEP PMID:23684718
- Ptges2 (prostaglandin E synthase 2): treatment, IEP PMID:26081032
- Tnf (tumor necrosis factor): treatment, IEP PMID:26081032
- Ucp2 (uncoupling protein 2): IEP PMID:19104935
